# TG(20:4(5Z,8Z,11Z,14Z)/20:2n6/18:3(9Z,12Z,15Z))

Organism: Homo sapiens
Source: Harmonizome dataset HMDB Metabolites of Enzymes
Set type: metabolite
Association: protein-metabolite associations by manual literature curation
Measurement: association by literature curation

Genes (34):
- APOA1 (apolipoprotein A1)
- APOA4 (apolipoprotein A4)
- APOA5 (apolipoprotein A5)
- APOB (apolipoprotein B)
- APOC3 (apolipoprotein C3)
- APOE (apolipoprotein E)
- CD36 (CD36 molecule (CD36 blood group))
- CEL (carboxyl ester lipase)
- CES1 (carboxylesterase 1)
- CETP (cholesteryl ester transfer protein)
- CPT1A (carnitine palmitoyltransferase 1A)
- CPT1B (carnitine palmitoyltransferase 1B)
- CPT2 (carnitine palmitoyltransferase 2)
- DGAT1 (diacylglycerol O-acyltransferase 1)
- DGAT2 (diacylglycerol O-acyltransferase 2)
- LIPA (lipase A, lysosomal acid type)
- LIPC (lipase C, hepatic type)
- LIPE (lipase E, hormone sensitive type)
- LIPF (lipase F, gastric type)
- LIPG (lipase G, endothelial type)
- LPL (lipoprotein lipase)
- MGLL (monoglyceride lipase)
- MOGAT1 (monoacylglycerol O-acyltransferase 1)
- MOGAT2 (monoacylglycerol O-acyltransferase 2)
- MOGAT3 (monoacylglycerol O-acyltransferase 3)
- MTTP (microsomal triglyceride transfer protein)
- P4HB (prolyl 4-hydroxylase subunit beta)
- PLB1 (phospholipase B1)
- PNLIP (pancreatic lipase)
- PNLIPRP1 (pancreatic lipase related protein 1)
- PNLIPRP2 (pancreatic lipase related protein 2 (gene/pseudogene))
- PNPLA3 (patatin like domain 3, 1-acylglycerol-3-phosphate O-acyltransferase)
- PNPLA4 (patatin like domain 4, phospholipase and triacylglycerol lipase)
- SLC27A1 (solute carrier family 27 member 1)

Link: http://www.hmdb.ca/metabolites/HMDB54203
